GO term: succinate-semialdehyde dehydrogenase (NAD+) activity
Species: Escherichia coli K-12
Database: Gene Ontology annotations
Description: Catalysis of the reaction: succinate semialdehyde + NAD+ + H2O = succinate + NADH + H+.
Identifier: GO:0004777
Parent terms: is a aldehyde dehydrogenase (NAD+) activity; is a succinate-semialdehyde dehydrogenase [NAD(P)+] activity
Aspect: molecular function
Evidence codes: EXP inferred from experiment; IBA biological aspect of ancestor; IDA direct assay; IEA electronic annotation; ISS sequence or structural similarity

Genes annotated directly (5):
- aldA (aldehyde dehydrogenase A): enables, IBA; ISS PMID:12952533
- astD (aldehyde dehydrogenase): enables, EXP PMID:15808744; IEA
- gabD (succinate-semialdehyde dehydrogenase (NADP(+)) GabD): enables, IDA PMID:20174634; IBA
- puuC (gamma-glutamyl-gamma-aminobutyraldehyde dehydrogenase): enables, IEA
- sad (succinate semialdehyde dehydrogenase (NAD(P)(+)) Sad): enables, IDA PMID:17873044; IBA; IEA
